Phenotype: utilization of carbon source: decreased (proteinogenic amino acid)
Species: Candida albicans SC5314
Database: Candida Genome Database phenotype annotations
Parent terms: is a utilization of carbon source: decreased

Genes whose perturbation gives this phenotype (4):
- SSY1 (Ssy1p): null, homozygous diploid, classical genetics PMID:27060451
- PTR3 (Ptr3p): null, homozygous diploid, classical genetics PMID:27060451
- SSY5 (Ssy5p): null, homozygous diploid, classical genetics PMID:27060451
- STP2 (Stp2p): null, homozygous diploid, classical genetics PMID:27060451
